actinic keratosis
Rattus norvegicus, Rat Genome Database disease ontology annotations

White or pink lesions on the arms, hands, face, or scalp that arise from sun-induced DNA DAMAGE to KERATINOCYTES in exposed areas. They are considered precursor lesions to superficial SQUAMOUS CELL CARCINOMA.

Identifier: DOID:8866
Synonyms: actinic (solar) keratosis; actinic keratoses; senile hyperkeratosis; SK - solar keratosis; solar keratosis
Parent terms: is a pre-malignant neoplasm; is a keratosis
Evidence codes: ISO sequence orthology

Genes annotated directly (4):
- Cyp26a1 (cytochrome P450, family 26, subfamily a, polypeptide 1): ISO PMID:22179182
- Knstrn (kinetochore-localized astrin/SPAG5 binding protein): severity, ISO PMID:30972880
- Oca2 (OCA2 melanosomal transmembrane protein): susceptibility, ISO PMID:24617981
- Tgfb1 (transforming growth factor, beta 1): ISO PMID:9274625
